Organism: Homo sapiens
Source: miEAA, NPInter precursor

microRNAs (2):
hsa-mir-216b, hsa-mir-448

microRNA set: NONHSAG007148
